beta-thalassemia major
Rattus norvegicus, Alliance of Genome Resources disease annotations

A beta thalassemia that is characterized by severe anemia and enlarged liver and spleen before 2 years of age.

Identifier: DOID:0080771
Synonyms: beta+ thalassemia, silent allele; beta-E-thalassemia; beta-Knossos-thalassemia; beta-plus-thalassemia; Beta-Showa-Yakushiji Thalassemia; beta-thal/Hb E
Parent terms: is a autosomal recessive disease; is a beta thalassemia
Evidence codes: IEA electronic annotation

Associated genes (3):
- Ins1 (insulin 1): marker via orthology, IEA based on INS (Hsa)
- Ins2 (insulin 2): marker via orthology, IEA based on INS (Hsa)
- Pon1 (paraoxonase 1): marker via orthology, IEA based on PON1 (Hsa)
